# increased placenta apoptosis

Organism: Mus musculus
Source: Mouse Genome Informatics, Mammalian Phenotype annotations of single-gene genotypes

increase in the number of cells of the placenta undergoing programmed cell death

Genes whose perturbation gives this phenotype (6):
- Adm (adrenomedullin): Adm<tm1Unc>/Adm<tm1Unc> PMID:23635772
- Apela (apelin receptor early endogenous ligand): Apela<tm1.2Brre>/Apela<tm1.2Brre> PMID:28663440
- Mecp2 (methyl CpG binding protein 2): Mecp2<tm1.1Mitoh>/Y PMID:22375006; Mecp2<tm1.1Mitoh>/Mecp2<+> PMID:22375006
- Pnpla6 (patatin-like phospholipase domain containing 6): Pnpla6<tm1Mos>/Pnpla6<tm1Mos> PMID:14749382
- Slk (STE20-like kinase): Slk<Gt(BC0415)Wtsi>/Slk<Gt(BC0415)Wtsi> PMID:24868594
- Ssr3 (signal sequence receptor, gamma): Ssr3<tm1Ryn>/Ssr3<tm1Ryn> PMID:21246656

Identifier: MP:0009658
Synonyms: increased placental apoptosis
Parent terms: is a increased apoptosis; is a abnormal placenta physiology
